# PD227972

Organism: Homo sapiens
Source: Probes & Drugs

Targets (13):
- ALDH1A1 (aldehyde dehydrogenase 1 family member A1): biochemical pActivity 4.4
- AMPC: biochemical pActivity 4.0
- HTT (huntingtin): biochemical pActivity 5.15
- KDM4E (lysine demethylase 4E): biochemical pActivity 5.4
- KMT2A (lysine methyltransferase 2A): biochemical pActivity 5.5
- LMNA (lamin A/C): biochemical pActivity 5.6
- MAPT (microtubule associated protein tau): biochemical pActivity 6.25
- MEN1 (menin 1): biochemical pActivity 5.5
- NPC1 (NPC intracellular cholesterol transporter 1): biochemical pActivity 5.55
- RAB9A (RAB9A, member RAS oncogene family): biochemical pActivity 5.9
- SMN1 (survival of motor neuron 1, telomeric): biochemical pActivity 4.95
- TGR: biochemical pActivity 4.0
- USP2 (ubiquitin specific peptidase 2): biochemical pActivity 6.05
